ZNF740 (zinc finger protein 740)
Homo sapiens, ChEA3 tissue library, brain

Content: genes co-expressed with the factor in samples of this tissue

Co-expressed genes (300):
BMP2KL, ABCD1P5, DCAF8L2, CUL5, PRRC2A, DDX17, RP11-602M11.4, THAP8, TSSK5P, NUMA1, EXOC7, KMT2D, SREBF2, ZBED8L, RAI1, MTCL2, MAZ, ANAPC2, TAOK2, PLCG1, PTPRS, OBSCN, NLGN2, ISY1-RAB43, GPSM1,
UBA1, LENG8, LLGL1, ATN1, GNB1, AC006116.20, CPSF1, MLLT6, RUSF1, LRP1, CIC, PRRC2B, HNRNPL, CELSR3, POLR2A, SEC16A, INTS1, TRIM28, SLC9A3, TNPO2, ARHGEF2, H1-0, YWHAZ, ZC3H7B, MED13L,
CTNNB1, PRKCSH, SYNGAP1, GTF2IP4, PKD1P1, SYMPK, PSAP, PLXNB2, SCAF1, GRIK5, CCAR2, WASH5P, BAG6, WDR6, BOD1L1, PLXNB1, MEGF8, DAB2IP, USP5, AGRN, AP2B1, ARFGAP1, ZSWIM8, TMEM259, NYNRIN,
SLC34A3, PITPNM1, KDM5C, TMEM132A, GANAB, SBF1, DYNC1LI2, C15orf62, NFE2L1, RP11-958N24.1, BCL9L, ATP2A2, NISCH, PRR12, TTYH3, APLP2, IGLON5, CDC42BPB, LDB1, CARM1, ADCY6, RP11-1212A22.1, CLIP2, NEURL4, CCDC85C,
MPRIP, SPPL2B, ADD1, BLTP2, FAM131B, YWHAQ, MTSS2, WNK1, SMG5, HK1, UBR4, FASN, SPEG, CDH24, SPTBN2, MINK1, GIGYF1, TMEM94, RAVER1, AKT1, GDI1, SGSM2, SEMA3F, PTPA, EEF2,
PIP4K2B, CAMSAP3, RP5-1173I20.1, HNRNPUL2-BSCL2, TM9SF3, PKD1P6, MAN1B1, MGRN1, CEP57L1, MATCAP1, BTBD2, EIF4G2, ARHGEF17, GRK2, TTBK1, CACNG7, NEO1, CLSTN3, MAPK8IP3, NCOR2, SPTAN1, APP, GGT7, SRCAP, U2AF2,
AARS1, FAM168A, CALCOCO1, CUL9, IRF2BP1, RXRB, ACAP3, CNOT12, CDKN1B, IPO7, CELSR2, SNRNP70, SH3BP5, ACADVL, LASP1, GSK3B, NDOR1, TRIO, G3BP2, SRRM2, SELENON, NCAM1, PLEC, CUL7, CDC50A,
CCDC78, UBE2H, FADS2, FBRS, CHERP, RAPGEF1, DMPK, ZNF664, DCTN1, ARHGAP33, PHLDB1, GBF1, GPR107, NYAP1, PPAN-P2RY11, PLD3, DNAJC5, CTIF, FZR1, DYNC1H1, L1CAM, FKBP8, TEKTIP1, ATRN, CTNND1,
LAMA5, CNTFR, WDTC1, AP2M1, TESK1, CEP170B, DDX39B, SIN3B, RP11-325P15.1, AL034550.1, OBSL1, SLC44A2, ANKRD52, ADGRL1, PACS1, PLXNA1, HDAC10, OGT, FURIN, TNRC18, CADM4, PACS2, SPSB3, OGFR, TSPAN9,
PLEKHG5, CACNA1H, DENND5A, ATXN7L3, APC2, SEPTIN3, SEMA6C, STRN4, KLC2, RTL6, LMTK3, SLC35E2B, ADAMTS10, CAPN1, RUSC2, PHF1, IGSF3, AC006449.1, AC006449.2, SCRN1, PBXIP1, DLG4, HECTD4, GNAS, BSG,
ATG2A, FEM1B, MCM3AP, MTPN, USP20, SKI, PKD1, CELF3, TUBGCP6, SLC9A5, ZBTB47, CALR, EFNA2, TNXB, MAP4, TMEM151B, EEF1G, NRXN2, TBC1D9, CREBZF, HDLBP, UBL3, ADAR, SUN2, TBC1D9B,
NMNAT2, GPRIN1, PKN1, MAST2, NOP9, KIF1A, BRSK1, HDAC5, SAMD14, C3orf18, PTPRF, TPCN1, ABCA3, SFXN3, PRKAR1A, DCHS1, CLSTN1, NDST1, TFE3, GCN1, CDC42BPG, MAN2C1, UPF1, ADGRB2, SHC2
